Organism: Homo sapiens
Source: Harmonizome dataset Pathway Commons Protein-Protein Interactions
Set type: interacting protein
Association: protein-protein associations from low-throughput or high-throughput protein-protein interaction data
Measurement: association by data aggregation

Genes (8):
- CCDC85B (coiled-coil domain containing 85B)
- MYH7 (myosin heavy chain 7)
- VGLL1 (vestigial like family member 1)
- SUMO2 (small ubiquitin like modifier 2)
- UBC (ubiquitin C)
- CEP55 (centrosomal protein 55)
- WWTR1 (WW domain containing transcription regulator 1)
- YAP1 (Yes1 associated transcriptional regulator)

Set: TEAD4
TEA domain family member 4. This gene product is a member of the transcriptional enhancer factor (TEF) family of transcription factors, which contain the TEA/ATTS DNA-binding domain. It is preferentially expressed in the skeletal muscle, and binds to the M-CAT regulatory element found in promoters of muscle-specific genes to direct their gene expression. Alternatively spliced transcripts encoding distinct isoforms, some of which are translated through the use of a non-AUG (UUG) initiation codon, have been described for this gene. [provided by RefSeq, Jul 2008] (NCBI Entrez Gene Database, 7004)
Link: http://www.ncbi.nlm.nih.gov/gene/7004
